# trans-Golgi network membrane (GO:0032588)

Organism: Homo sapiens
Source: miEAA, GO Annotations indirect mature

microRNAs (1305):
hsa-let-7a-2-3p, hsa-let-7a-5p, hsa-let-7b-5p, hsa-let-7c-3p, hsa-let-7c-5p, hsa-let-7d-5p, hsa-let-7e-5p, hsa-let-7f-2-3p, hsa-let-7f-5p, hsa-let-7g-3p, hsa-let-7g-5p, hsa-let-7i-5p, hsa-miR-1-3p, hsa-miR-100-3p, hsa-miR-101-3p, hsa-miR-103a-3p, hsa-miR-105-5p, hsa-miR-106a-3p, hsa-miR-106a-5p, hsa-miR-106b-5p, hsa-miR-107, hsa-miR-10a-5p, hsa-miR-10b-3p, hsa-miR-10b-5p, hsa-miR-1178-5p,
hsa-miR-1182, hsa-miR-1184, hsa-miR-1185-1-3p, hsa-miR-1185-2-3p, hsa-miR-1197, hsa-miR-1199-3p, hsa-miR-1199-5p, hsa-miR-1200, hsa-miR-1205, hsa-miR-1208, hsa-miR-122-5p, hsa-miR-1224-5p, hsa-miR-1225-3p, hsa-miR-1226-3p, hsa-miR-1227-5p, hsa-miR-1228-3p, hsa-miR-1228-5p, hsa-miR-1229-3p, hsa-miR-1229-5p, hsa-miR-122b-5p, hsa-miR-1233-3p, hsa-miR-1234-3p, hsa-miR-1236-3p, hsa-miR-1237-5p, hsa-miR-1238-3p,
hsa-miR-124-3p, hsa-miR-124-5p, hsa-miR-1245b-3p, hsa-miR-1246, hsa-miR-1247-3p, hsa-miR-1248, hsa-miR-1250-3p, hsa-miR-1251-5p, hsa-miR-1252-3p, hsa-miR-1255b-2-3p, hsa-miR-1256, hsa-miR-1257, hsa-miR-125a-5p, hsa-miR-125b-5p, hsa-miR-126-5p, hsa-miR-1260b, hsa-miR-1262, hsa-miR-1266-3p, hsa-miR-1267, hsa-miR-1268a, hsa-miR-1268b, hsa-miR-127-5p, hsa-miR-1271-3p, hsa-miR-1271-5p, hsa-miR-1273c,
hsa-miR-1273h-3p, hsa-miR-1273h-5p, hsa-miR-1275, hsa-miR-1276, hsa-miR-1277-5p, hsa-miR-1279, hsa-miR-128-3p, hsa-miR-1281, hsa-miR-1282, hsa-miR-1283, hsa-miR-1284, hsa-miR-1285-3p, hsa-miR-1286, hsa-miR-1287-5p, hsa-miR-1288-5p, hsa-miR-1289, hsa-miR-129-5p, hsa-miR-1290, hsa-miR-1291, hsa-miR-1293, hsa-miR-1295b-5p, hsa-miR-1296-3p, hsa-miR-1296-5p, hsa-miR-1299, hsa-miR-1301-3p,
hsa-miR-1303, hsa-miR-1304-3p, hsa-miR-1304-5p, hsa-miR-1306-5p, hsa-miR-1307-3p, hsa-miR-130a-3p, hsa-miR-130b-3p, hsa-miR-130b-5p, hsa-miR-132-3p, hsa-miR-132-5p, hsa-miR-1324, hsa-miR-133a-3p, hsa-miR-1343-3p, hsa-miR-1343-5p, hsa-miR-135a-3p, hsa-miR-136-5p, hsa-miR-137-3p, hsa-miR-138-2-3p, hsa-miR-139-5p, hsa-miR-140-3p, hsa-miR-141-5p, hsa-miR-142-3p, hsa-miR-143-5p, hsa-miR-144-3p, hsa-miR-145-3p,
hsa-miR-145-5p, hsa-miR-1468-3p, hsa-miR-146a-3p, hsa-miR-146a-5p, hsa-miR-146b-3p, hsa-miR-146b-5p, hsa-miR-1470, hsa-miR-147a, hsa-miR-148a-3p, hsa-miR-148a-5p, hsa-miR-148b-3p, hsa-miR-149-3p, hsa-miR-149-5p, hsa-miR-150-5p, hsa-miR-152-3p, hsa-miR-152-5p, hsa-miR-153-3p, hsa-miR-153-5p, hsa-miR-1537-5p, hsa-miR-154-5p, hsa-miR-155-3p, hsa-miR-155-5p, hsa-miR-15a-5p, hsa-miR-15b-3p, hsa-miR-15b-5p,
hsa-miR-16-5p, hsa-miR-17-3p, hsa-miR-17-5p, hsa-miR-181a-2-3p, hsa-miR-181a-5p, hsa-miR-181b-2-3p, hsa-miR-181b-3p, hsa-miR-181b-5p, hsa-miR-181c-5p, hsa-miR-181d-5p, hsa-miR-182-3p, hsa-miR-182-5p, hsa-miR-1827, hsa-miR-183-3p, hsa-miR-183-5p, hsa-miR-185-5p, hsa-miR-186-3p, hsa-miR-186-5p, hsa-miR-18a-3p, hsa-miR-18b-3p, hsa-miR-18b-5p, hsa-miR-1908-5p, hsa-miR-1909-3p, hsa-miR-190a-3p, hsa-miR-191-5p,
hsa-miR-1910-3p, hsa-miR-1912-3p, hsa-miR-1914-3p, hsa-miR-1915-3p, hsa-miR-1915-5p, hsa-miR-192-3p, hsa-miR-192-5p, hsa-miR-193b-3p, hsa-miR-193b-5p, hsa-miR-194-3p, hsa-miR-195-3p, hsa-miR-195-5p, hsa-miR-196a-5p, hsa-miR-196b-5p, hsa-miR-197-3p, hsa-miR-197-5p, hsa-miR-1972, hsa-miR-1976, hsa-miR-199a-3p, hsa-miR-199a-5p, hsa-miR-199b-3p, hsa-miR-199b-5p, hsa-miR-19a-3p, hsa-miR-19a-5p, hsa-miR-19b-1-5p,
hsa-miR-19b-2-5p, hsa-miR-19b-3p, hsa-miR-200b-3p, hsa-miR-200c-3p, hsa-miR-202-3p, hsa-miR-202-5p, hsa-miR-203a-3p, hsa-miR-203a-5p, hsa-miR-203b-3p, hsa-miR-204-5p, hsa-miR-205-3p, hsa-miR-205-5p, hsa-miR-2052, hsa-miR-2053, hsa-miR-206, hsa-miR-20a-5p, hsa-miR-20b-5p, hsa-miR-21-5p, hsa-miR-210-3p, hsa-miR-211-3p, hsa-miR-211-5p, hsa-miR-2110, hsa-miR-2115-3p, hsa-miR-2115-5p, hsa-miR-2116-3p,
hsa-miR-2117, hsa-miR-212-3p, hsa-miR-214-3p, hsa-miR-214-5p, hsa-miR-215-3p, hsa-miR-215-5p, hsa-miR-216a-3p, hsa-miR-216b-3p, hsa-miR-218-2-3p, hsa-miR-218-5p, hsa-miR-219a-1-3p, hsa-miR-219b-3p, hsa-miR-22-5p, hsa-miR-221-3p, hsa-miR-222-3p, hsa-miR-223-5p, hsa-miR-224-3p, hsa-miR-224-5p, hsa-miR-2276-3p, hsa-miR-2276-5p, hsa-miR-2277-3p, hsa-miR-2278, hsa-miR-2355-5p, hsa-miR-23a-3p, hsa-miR-23b-3p,
hsa-miR-24-3p, hsa-miR-2467-3p, hsa-miR-25-3p, hsa-miR-25-5p, hsa-miR-2681-3p, hsa-miR-2681-5p, hsa-miR-2682-3p, hsa-miR-26a-5p, hsa-miR-26b-5p, hsa-miR-27a-3p, hsa-miR-27b-3p, hsa-miR-28-3p, hsa-miR-296-3p, hsa-miR-296-5p, hsa-miR-297, hsa-miR-298, hsa-miR-299-5p, hsa-miR-29a-5p, hsa-miR-29b-2-5p, hsa-miR-29b-3p, hsa-miR-29c-3p, hsa-miR-300, hsa-miR-301a-3p, hsa-miR-301a-5p, hsa-miR-301b-3p,
hsa-miR-301b-5p, hsa-miR-302a-3p, hsa-miR-302a-5p, hsa-miR-302b-3p, hsa-miR-302b-5p, hsa-miR-302c-3p, hsa-miR-302c-5p, hsa-miR-302d-3p, hsa-miR-302d-5p, hsa-miR-302e, hsa-miR-302f, hsa-miR-3065-3p, hsa-miR-3065-5p, hsa-miR-30a-3p, hsa-miR-30a-5p, hsa-miR-30b-3p, hsa-miR-30b-5p, hsa-miR-30c-1-3p, hsa-miR-30c-2-3p, hsa-miR-30c-5p, hsa-miR-30d-3p, hsa-miR-30d-5p, hsa-miR-30e-3p, hsa-miR-30e-5p, hsa-miR-3117-3p,
hsa-miR-3117-5p, hsa-miR-3120-3p, hsa-miR-3121-3p, hsa-miR-3122, hsa-miR-3123, hsa-miR-3124-3p, hsa-miR-3127-3p, hsa-miR-3129-5p, hsa-miR-3130-3p, hsa-miR-3130-5p, hsa-miR-3131, hsa-miR-3132, hsa-miR-3133, hsa-miR-3134, hsa-miR-3135b, hsa-miR-3136-3p, hsa-miR-3140-3p, hsa-miR-3140-5p, hsa-miR-3141, hsa-miR-3143, hsa-miR-3146, hsa-miR-3147, hsa-miR-3148, hsa-miR-3149, hsa-miR-3150a-3p,
hsa-miR-3150a-5p, hsa-miR-3150b-3p, hsa-miR-3150b-5p, hsa-miR-3153, hsa-miR-3154, hsa-miR-3156-3p, hsa-miR-3157-3p, hsa-miR-3158-3p, hsa-miR-3158-5p, hsa-miR-3159, hsa-miR-3160-3p, hsa-miR-3160-5p, hsa-miR-3163, hsa-miR-3165, hsa-miR-3167, hsa-miR-3169, hsa-miR-3173-5p, hsa-miR-3175, hsa-miR-3177-5p, hsa-miR-3179, hsa-miR-3180, hsa-miR-3180-3p, hsa-miR-3180-5p, hsa-miR-3182, hsa-miR-3183,
hsa-miR-3184-5p, hsa-miR-3187-3p, hsa-miR-3187-5p, hsa-miR-3190-3p, hsa-miR-3190-5p, hsa-miR-3192-3p, hsa-miR-3192-5p, hsa-miR-3194-3p, hsa-miR-3194-5p, hsa-miR-3196, hsa-miR-3198, hsa-miR-32-5p, hsa-miR-3202, hsa-miR-320a-3p, hsa-miR-320e, hsa-miR-324-3p, hsa-miR-324-5p, hsa-miR-328-3p, hsa-miR-328-5p, hsa-miR-329-3p, hsa-miR-330-3p, hsa-miR-331-3p, hsa-miR-331-5p, hsa-miR-335-3p, hsa-miR-335-5p,
hsa-miR-337-3p, hsa-miR-338-3p, hsa-miR-339-5p, hsa-miR-33a-3p, hsa-miR-33b-3p, hsa-miR-340-3p, hsa-miR-340-5p, hsa-miR-342-3p, hsa-miR-342-5p, hsa-miR-34a-5p, hsa-miR-34b-3p, hsa-miR-34c-5p, hsa-miR-3529-3p, hsa-miR-3529-5p, hsa-miR-3606-3p, hsa-miR-3606-5p, hsa-miR-361-3p, hsa-miR-3612, hsa-miR-3613-3p, hsa-miR-3613-5p, hsa-miR-3614-3p, hsa-miR-3614-5p, hsa-miR-3615, hsa-miR-3617-3p, hsa-miR-3619-5p,
hsa-miR-362-3p, hsa-miR-3620-3p, hsa-miR-3622b-5p, hsa-miR-363-3p, hsa-miR-363-5p, hsa-miR-3646, hsa-miR-3650, hsa-miR-3652, hsa-miR-365a-3p, hsa-miR-365b-3p, hsa-miR-3662, hsa-miR-3664-5p, hsa-miR-3665, hsa-miR-3666, hsa-miR-3667-3p, hsa-miR-367-3p, hsa-miR-367-5p, hsa-miR-3671, hsa-miR-3672, hsa-miR-3674, hsa-miR-3675-5p, hsa-miR-3678-3p, hsa-miR-3679-3p, hsa-miR-3680-3p, hsa-miR-3681-3p,
hsa-miR-3683, hsa-miR-3685, hsa-miR-3688-3p, hsa-miR-3689a-3p, hsa-miR-3689b-3p, hsa-miR-3689c, hsa-miR-3689d, hsa-miR-369-3p, hsa-miR-369-5p, hsa-miR-3691-3p, hsa-miR-3692-3p, hsa-miR-3714, hsa-miR-371b-3p, hsa-miR-372-3p, hsa-miR-373-3p, hsa-miR-374a-5p, hsa-miR-374b-3p, hsa-miR-374b-5p, hsa-miR-375-3p, hsa-miR-376a-5p, hsa-miR-377-3p, hsa-miR-377-5p, hsa-miR-378a-3p, hsa-miR-378a-5p, hsa-miR-378b,
hsa-miR-378c, hsa-miR-378d, hsa-miR-378e, hsa-miR-378f, hsa-miR-378h, hsa-miR-378i, hsa-miR-378j, hsa-miR-379-3p, hsa-miR-379-5p, hsa-miR-381-3p, hsa-miR-381-5p, hsa-miR-382-3p, hsa-miR-382-5p, hsa-miR-383-3p, hsa-miR-383-5p, hsa-miR-384, hsa-miR-3907, hsa-miR-3908, hsa-miR-3909, hsa-miR-3910, hsa-miR-3912-5p, hsa-miR-3913-3p, hsa-miR-3913-5p, hsa-miR-3915, hsa-miR-3918,
hsa-miR-3920, hsa-miR-3921, hsa-miR-3924, hsa-miR-3925-5p, hsa-miR-3926, hsa-miR-3927-5p, hsa-miR-3928-3p, hsa-miR-3928-5p, hsa-miR-3929, hsa-miR-3936, hsa-miR-3938, hsa-miR-3940-5p, hsa-miR-3941, hsa-miR-3942-3p, hsa-miR-3943, hsa-miR-3944-5p, hsa-miR-3945, hsa-miR-3978, hsa-miR-410-3p, hsa-miR-411-3p, hsa-miR-411-5p, hsa-miR-412-3p, hsa-miR-421, hsa-miR-422a, hsa-miR-423-3p,
hsa-miR-423-5p, hsa-miR-424-3p, hsa-miR-424-5p, hsa-miR-425-5p, hsa-miR-4252, hsa-miR-4253, hsa-miR-4254, hsa-miR-4255, hsa-miR-4257, hsa-miR-4259, hsa-miR-4260, hsa-miR-4261, hsa-miR-4262, hsa-miR-4263, hsa-miR-4267, hsa-miR-4271, hsa-miR-4273, hsa-miR-4276, hsa-miR-4278, hsa-miR-4279, hsa-miR-4280, hsa-miR-4283, hsa-miR-4284, hsa-miR-4286, hsa-miR-4287,
hsa-miR-429, hsa-miR-4291, hsa-miR-4292, hsa-miR-4293, hsa-miR-4294, hsa-miR-4295, hsa-miR-4297, hsa-miR-4300, hsa-miR-4301, hsa-miR-4302, hsa-miR-4306, hsa-miR-4307, hsa-miR-4308, hsa-miR-4309, hsa-miR-4310, hsa-miR-4311, hsa-miR-4314, hsa-miR-4318, hsa-miR-432-5p, hsa-miR-4324, hsa-miR-4326, hsa-miR-4328, hsa-miR-433-3p, hsa-miR-4420, hsa-miR-4421,
hsa-miR-4423-5p, hsa-miR-4425, hsa-miR-4426, hsa-miR-4427, hsa-miR-4430, hsa-miR-4433a-3p, hsa-miR-4434, hsa-miR-4435, hsa-miR-4436a, hsa-miR-4436b-5p, hsa-miR-4438, hsa-miR-4445-3p, hsa-miR-4445-5p, hsa-miR-4446-3p, hsa-miR-4446-5p, hsa-miR-4447, hsa-miR-4451, hsa-miR-4452, hsa-miR-4455, hsa-miR-4458, hsa-miR-4462, hsa-miR-4464, hsa-miR-4469, hsa-miR-4472, hsa-miR-4478,
hsa-miR-448, hsa-miR-4480, hsa-miR-4482-3p, hsa-miR-4482-5p, hsa-miR-4483, hsa-miR-4484, hsa-miR-4485-5p, hsa-miR-4486, hsa-miR-4487, hsa-miR-4488, hsa-miR-4492, hsa-miR-4495, hsa-miR-4496, hsa-miR-4497, hsa-miR-4498, hsa-miR-449a, hsa-miR-449b-5p, hsa-miR-4500, hsa-miR-4501, hsa-miR-4502, hsa-miR-4504, hsa-miR-4505, hsa-miR-4506, hsa-miR-4507, hsa-miR-450a-1-3p,
hsa-miR-450b-3p, hsa-miR-450b-5p, hsa-miR-4512, hsa-miR-4516, hsa-miR-4517, hsa-miR-4519, hsa-miR-451b, hsa-miR-452-3p, hsa-miR-452-5p, hsa-miR-4520-2-3p, hsa-miR-4520-3p, hsa-miR-4524a-3p, hsa-miR-4524a-5p, hsa-miR-4524b-3p, hsa-miR-4524b-5p, hsa-miR-4525, hsa-miR-4528, hsa-miR-4529-3p, hsa-miR-4530, hsa-miR-4531, hsa-miR-4533, hsa-miR-4534, hsa-miR-4536-5p, hsa-miR-4537, hsa-miR-454-3p,
hsa-miR-455-3p, hsa-miR-4633-3p, hsa-miR-4635, hsa-miR-4638-3p, hsa-miR-4638-5p, hsa-miR-4639-3p, hsa-miR-4643, hsa-miR-4644, hsa-miR-4645-5p, hsa-miR-4647, hsa-miR-4649-3p, hsa-miR-4649-5p, hsa-miR-4650-3p, hsa-miR-4651, hsa-miR-4653-5p, hsa-miR-466, hsa-miR-4660, hsa-miR-4662a-3p, hsa-miR-4662b, hsa-miR-4663, hsa-miR-4664-5p, hsa-miR-4665-5p, hsa-miR-4666b, hsa-miR-4667-3p, hsa-miR-4667-5p,
hsa-miR-4668-5p, hsa-miR-4672, hsa-miR-4673, hsa-miR-4676-3p, hsa-miR-4677-5p, hsa-miR-4678, hsa-miR-4680-3p, hsa-miR-4680-5p, hsa-miR-4682, hsa-miR-4684-5p, hsa-miR-4685-3p, hsa-miR-4685-5p, hsa-miR-4689, hsa-miR-4690-5p, hsa-miR-4691-5p, hsa-miR-4693-5p, hsa-miR-4694-3p, hsa-miR-4697-3p, hsa-miR-4697-5p, hsa-miR-4698, hsa-miR-4699-5p, hsa-miR-4700-3p, hsa-miR-4700-5p, hsa-miR-4701-3p, hsa-miR-4701-5p,
hsa-miR-4703-3p, hsa-miR-4704-5p, hsa-miR-4705, hsa-miR-4706, hsa-miR-4709-3p, hsa-miR-4709-5p, hsa-miR-4710, hsa-miR-4711-3p, hsa-miR-4711-5p, hsa-miR-4713-5p, hsa-miR-4715-5p, hsa-miR-4716-3p, hsa-miR-4716-5p, hsa-miR-4718, hsa-miR-4719, hsa-miR-4722-3p, hsa-miR-4722-5p, hsa-miR-4723-3p, hsa-miR-4723-5p, hsa-miR-4724-5p, hsa-miR-4725-3p, hsa-miR-4726-3p, hsa-miR-4728-5p, hsa-miR-4731-3p, hsa-miR-4731-5p,
hsa-miR-4735-5p, hsa-miR-4736, hsa-miR-4740-3p, hsa-miR-4742-3p, hsa-miR-4744, hsa-miR-4747-5p, hsa-miR-4748, hsa-miR-4749-3p, hsa-miR-4749-5p, hsa-miR-4753-3p, hsa-miR-4755-5p, hsa-miR-4756-3p, hsa-miR-4759, hsa-miR-4760-3p, hsa-miR-4761-5p, hsa-miR-4762-3p, hsa-miR-4766-5p, hsa-miR-4767, hsa-miR-4768-3p, hsa-miR-4768-5p, hsa-miR-4772-3p, hsa-miR-4772-5p, hsa-miR-4775, hsa-miR-4777-3p, hsa-miR-4778-3p,
hsa-miR-4779, hsa-miR-4781-3p, hsa-miR-4782-5p, hsa-miR-4784, hsa-miR-4786-3p, hsa-miR-4786-5p, hsa-miR-4787-5p, hsa-miR-4789-3p, hsa-miR-4789-5p, hsa-miR-4793-3p, hsa-miR-4793-5p, hsa-miR-4795-3p, hsa-miR-4796-3p, hsa-miR-4799-5p, hsa-miR-4801, hsa-miR-4803, hsa-miR-483-3p, hsa-miR-483-5p, hsa-miR-484, hsa-miR-485-3p, hsa-miR-485-5p, hsa-miR-486-3p, hsa-miR-487a-3p, hsa-miR-487a-5p, hsa-miR-487b-5p,
hsa-miR-488-3p, hsa-miR-490-3p, hsa-miR-490-5p, hsa-miR-491-3p, hsa-miR-491-5p, hsa-miR-493-3p, hsa-miR-493-5p, hsa-miR-495-3p, hsa-miR-495-5p, hsa-miR-497-3p, hsa-miR-497-5p, hsa-miR-498-5p, hsa-miR-4999-5p, hsa-miR-5000-3p, hsa-miR-5001-5p, hsa-miR-5003-3p, hsa-miR-5003-5p, hsa-miR-5006-3p, hsa-miR-5007-3p, hsa-miR-5008-3p, hsa-miR-5008-5p, hsa-miR-5009-5p, hsa-miR-500a-5p, hsa-miR-500b-3p, hsa-miR-5010-3p,
hsa-miR-5010-5p, hsa-miR-5011-3p, hsa-miR-5011-5p, hsa-miR-502-5p, hsa-miR-503-5p, hsa-miR-504-3p, hsa-miR-504-5p, hsa-miR-5047, hsa-miR-505-5p, hsa-miR-506-3p, hsa-miR-507, hsa-miR-508-5p, hsa-miR-5087, hsa-miR-5088-5p, hsa-miR-5089-5p, hsa-miR-5093, hsa-miR-5100, hsa-miR-511-3p, hsa-miR-512-3p, hsa-miR-513a-3p, hsa-miR-513a-5p, hsa-miR-513b-3p, hsa-miR-513b-5p, hsa-miR-513c-3p, hsa-miR-515-3p,
hsa-miR-516a-3p, hsa-miR-516b-3p, hsa-miR-516b-5p, hsa-miR-517-5p, hsa-miR-5186, hsa-miR-5187-3p, hsa-miR-5189-5p, hsa-miR-5190, hsa-miR-5191, hsa-miR-5194, hsa-miR-5196-5p, hsa-miR-519a-3p, hsa-miR-519b-3p, hsa-miR-519c-3p, hsa-miR-519d-3p, hsa-miR-519e-3p, hsa-miR-520a-3p, hsa-miR-520b-3p, hsa-miR-520c-3p, hsa-miR-520d-3p, hsa-miR-520e-3p, hsa-miR-520g-3p, hsa-miR-520h, hsa-miR-522-3p, hsa-miR-526b-3p,
hsa-miR-526b-5p, hsa-miR-532-3p, hsa-miR-532-5p, hsa-miR-539-3p, hsa-miR-541-3p, hsa-miR-542-3p, hsa-miR-543, hsa-miR-544a, hsa-miR-544b, hsa-miR-545-5p, hsa-miR-548a-3p, hsa-miR-548ac, hsa-miR-548ad-3p, hsa-miR-548ae-3p, hsa-miR-548ah-3p, hsa-miR-548aj-3p, hsa-miR-548aj-5p, hsa-miR-548al, hsa-miR-548am-3p, hsa-miR-548an, hsa-miR-548aq-3p, hsa-miR-548ar-3p, hsa-miR-548at-5p, hsa-miR-548au-3p, hsa-miR-548aw,
hsa-miR-548az-3p, hsa-miR-548az-5p, hsa-miR-548bb-3p, hsa-miR-548c-3p, hsa-miR-548d-3p, hsa-miR-548e-3p, hsa-miR-548f-3p, hsa-miR-548f-5p, hsa-miR-548g-5p, hsa-miR-548h-3p, hsa-miR-548j-3p, hsa-miR-548m, hsa-miR-548s, hsa-miR-548t-5p, hsa-miR-548x-3p, hsa-miR-548x-5p, hsa-miR-548z, hsa-miR-550a-3-5p, hsa-miR-550a-5p, hsa-miR-551b-5p, hsa-miR-552-5p, hsa-miR-556-3p, hsa-miR-557, hsa-miR-5579-3p, hsa-miR-5579-5p,
hsa-miR-558, hsa-miR-5580-3p, hsa-miR-5581-5p, hsa-miR-5582-3p, hsa-miR-5582-5p, hsa-miR-5583-3p, hsa-miR-5584-3p, hsa-miR-5584-5p, hsa-miR-5586-3p, hsa-miR-5589-5p, hsa-miR-5591-5p, hsa-miR-561-3p, hsa-miR-561-5p, hsa-miR-564, hsa-miR-567, hsa-miR-568, hsa-miR-5680, hsa-miR-5681a, hsa-miR-5688, hsa-miR-569, hsa-miR-5690, hsa-miR-5691, hsa-miR-5692a, hsa-miR-5692b, hsa-miR-5692c,
hsa-miR-5693, hsa-miR-5694, hsa-miR-5696, hsa-miR-5698, hsa-miR-5699-3p, hsa-miR-5700, hsa-miR-5701, hsa-miR-5703, hsa-miR-5706, hsa-miR-5707, hsa-miR-571, hsa-miR-574-3p, hsa-miR-574-5p, hsa-miR-576-3p, hsa-miR-576-5p, hsa-miR-5787, hsa-miR-579-3p, hsa-miR-580-3p, hsa-miR-582-5p, hsa-miR-583, hsa-miR-584-5p, hsa-miR-588, hsa-miR-589-5p, hsa-miR-590-3p, hsa-miR-593-3p,
hsa-miR-596, hsa-miR-597-3p, hsa-miR-598-3p, hsa-miR-602, hsa-miR-603, hsa-miR-605-3p, hsa-miR-607, hsa-miR-6072, hsa-miR-6073, hsa-miR-6074, hsa-miR-6077, hsa-miR-6079, hsa-miR-608, hsa-miR-6084, hsa-miR-6085, hsa-miR-6086, hsa-miR-6089, hsa-miR-610, hsa-miR-611, hsa-miR-612, hsa-miR-6124, hsa-miR-6128, hsa-miR-613, hsa-miR-6132, hsa-miR-6134,
hsa-miR-615-3p, hsa-miR-616-5p, hsa-miR-6165, hsa-miR-619-5p, hsa-miR-622, hsa-miR-623, hsa-miR-624-3p, hsa-miR-625-5p, hsa-miR-627-3p, hsa-miR-628-5p, hsa-miR-634, hsa-miR-637, hsa-miR-642a-5p, hsa-miR-642b-5p, hsa-miR-644a, hsa-miR-646, hsa-miR-647, hsa-miR-649, hsa-miR-6499-3p, hsa-miR-6499-5p, hsa-miR-650, hsa-miR-6500-3p, hsa-miR-6500-5p, hsa-miR-6501-5p, hsa-miR-6502-3p,
hsa-miR-6504-3p, hsa-miR-6505-5p, hsa-miR-6506-5p, hsa-miR-6509-3p, hsa-miR-6509-5p, hsa-miR-6511a-3p, hsa-miR-6511a-5p, hsa-miR-6511b-3p, hsa-miR-6511b-5p, hsa-miR-6512-3p, hsa-miR-6513-5p, hsa-miR-6514-3p, hsa-miR-6515-3p, hsa-miR-6516-5p, hsa-miR-652-3p, hsa-miR-653-3p, hsa-miR-654-5p, hsa-miR-655-5p, hsa-miR-656-3p, hsa-miR-657, hsa-miR-658, hsa-miR-659-3p, hsa-miR-660-3p, hsa-miR-661, hsa-miR-663a,
hsa-miR-663b, hsa-miR-664b-3p, hsa-miR-664b-5p, hsa-miR-665, hsa-miR-668-5p, hsa-miR-670-3p, hsa-miR-670-5p, hsa-miR-671-5p, hsa-miR-6715a-3p, hsa-miR-6715b-3p, hsa-miR-6716-5p, hsa-miR-6720-5p, hsa-miR-6722-3p, hsa-miR-6722-5p, hsa-miR-6724-5p, hsa-miR-6726-5p, hsa-miR-6727-3p, hsa-miR-6728-5p, hsa-miR-6729-5p, hsa-miR-6731-5p, hsa-miR-6732-3p, hsa-miR-6732-5p, hsa-miR-6733-5p, hsa-miR-6734-5p, hsa-miR-6735-3p,
hsa-miR-6736-3p, hsa-miR-6736-5p, hsa-miR-6737-3p, hsa-miR-6737-5p, hsa-miR-6738-5p, hsa-miR-6739-3p, hsa-miR-6739-5p, hsa-miR-6741-3p, hsa-miR-6742-3p, hsa-miR-6745, hsa-miR-6746-5p, hsa-miR-6747-3p, hsa-miR-6747-5p, hsa-miR-6748-5p, hsa-miR-6749-3p, hsa-miR-675-5p, hsa-miR-6750-5p, hsa-miR-6751-3p, hsa-miR-6751-5p, hsa-miR-6752-3p, hsa-miR-6752-5p, hsa-miR-6753-5p, hsa-miR-6754-3p, hsa-miR-6756-3p, hsa-miR-6756-5p,
hsa-miR-6758-3p, hsa-miR-676-5p, hsa-miR-6760-3p, hsa-miR-6762-3p, hsa-miR-6763-5p, hsa-miR-6764-5p, hsa-miR-6765-3p, hsa-miR-6766-5p, hsa-miR-6768-3p, hsa-miR-6768-5p, hsa-miR-6769a-5p, hsa-miR-6769b-3p, hsa-miR-6769b-5p, hsa-miR-6770-5p, hsa-miR-6771-3p, hsa-miR-6771-5p, hsa-miR-6773-3p, hsa-miR-6773-5p, hsa-miR-6775-3p, hsa-miR-6776-3p, hsa-miR-6776-5p, hsa-miR-6777-3p, hsa-miR-6778-3p, hsa-miR-6779-3p, hsa-miR-6779-5p,
hsa-miR-6780a-3p, hsa-miR-6780a-5p, hsa-miR-6780b-3p, hsa-miR-6780b-5p, hsa-miR-6781-3p, hsa-miR-6782-5p, hsa-miR-6783-3p, hsa-miR-6783-5p, hsa-miR-6784-3p, hsa-miR-6785-5p, hsa-miR-6786-5p, hsa-miR-6787-3p, hsa-miR-6787-5p, hsa-miR-6788-5p, hsa-miR-6791-3p, hsa-miR-6791-5p, hsa-miR-6792-3p, hsa-miR-6793-3p, hsa-miR-6794-3p, hsa-miR-6794-5p, hsa-miR-6795-5p, hsa-miR-6798-3p, hsa-miR-6798-5p, hsa-miR-6799-3p, hsa-miR-6799-5p,
hsa-miR-6800-5p, hsa-miR-6801-5p, hsa-miR-6802-5p, hsa-miR-6803-3p, hsa-miR-6803-5p, hsa-miR-6805-3p, hsa-miR-6805-5p, hsa-miR-6806-3p, hsa-miR-6806-5p, hsa-miR-6807-5p, hsa-miR-6808-5p, hsa-miR-6809-3p, hsa-miR-6811-3p, hsa-miR-6811-5p, hsa-miR-6812-3p, hsa-miR-6812-5p, hsa-miR-6813-5p, hsa-miR-6815-5p, hsa-miR-6816-5p, hsa-miR-6817-3p, hsa-miR-6818-3p, hsa-miR-6818-5p, hsa-miR-6819-3p, hsa-miR-6819-5p, hsa-miR-6822-5p,
hsa-miR-6823-5p, hsa-miR-6825-5p, hsa-miR-6827-3p, hsa-miR-6827-5p, hsa-miR-6828-5p, hsa-miR-6829-3p, hsa-miR-6830-3p, hsa-miR-6830-5p, hsa-miR-6832-3p, hsa-miR-6832-5p, hsa-miR-6833-3p, hsa-miR-6834-3p, hsa-miR-6835-5p, hsa-miR-6836-3p, hsa-miR-6836-5p, hsa-miR-6837-3p, hsa-miR-6837-5p, hsa-miR-6838-5p, hsa-miR-6839-5p, hsa-miR-6840-3p, hsa-miR-6841-3p, hsa-miR-6842-3p, hsa-miR-6842-5p, hsa-miR-6845-3p, hsa-miR-6846-3p,
hsa-miR-6847-3p, hsa-miR-6847-5p, hsa-miR-6849-3p, hsa-miR-6850-3p, hsa-miR-6851-3p, hsa-miR-6851-5p, hsa-miR-6852-3p, hsa-miR-6852-5p, hsa-miR-6854-5p, hsa-miR-6858-3p, hsa-miR-6858-5p, hsa-miR-6860, hsa-miR-6861-5p, hsa-miR-6862-3p, hsa-miR-6862-5p, hsa-miR-6864-3p, hsa-miR-6864-5p, hsa-miR-6865-5p, hsa-miR-6867-3p, hsa-miR-6867-5p, hsa-miR-6868-3p, hsa-miR-6869-5p, hsa-miR-6870-5p, hsa-miR-6873-3p, hsa-miR-6873-5p,
hsa-miR-6874-5p, hsa-miR-6875-3p, hsa-miR-6877-3p, hsa-miR-6877-5p, hsa-miR-6878-5p, hsa-miR-6879-3p, hsa-miR-6880-5p, hsa-miR-6881-3p, hsa-miR-6882-5p, hsa-miR-6883-5p, hsa-miR-6884-3p, hsa-miR-6884-5p, hsa-miR-6885-5p, hsa-miR-6886-3p, hsa-miR-6887-3p, hsa-miR-6887-5p, hsa-miR-6890-3p, hsa-miR-6891-3p, hsa-miR-6892-3p, hsa-miR-6893-5p, hsa-miR-6895-3p, hsa-miR-6895-5p, hsa-miR-7-1-3p, hsa-miR-7-2-3p, hsa-miR-7-5p,
hsa-miR-708-3p, hsa-miR-7106-5p, hsa-miR-7107-5p, hsa-miR-7108-5p, hsa-miR-7109-3p, hsa-miR-7109-5p, hsa-miR-7110-3p, hsa-miR-7110-5p, hsa-miR-7111-3p, hsa-miR-7111-5p, hsa-miR-7113-3p, hsa-miR-7113-5p, hsa-miR-7114-5p, hsa-miR-7151-3p, hsa-miR-7151-5p, hsa-miR-7153-3p, hsa-miR-7153-5p, hsa-miR-7154-3p, hsa-miR-7154-5p, hsa-miR-7155-3p, hsa-miR-7155-5p, hsa-miR-7156-3p, hsa-miR-7156-5p, hsa-miR-7157-3p, hsa-miR-7157-5p,
hsa-miR-7158-3p, hsa-miR-7159-3p, hsa-miR-7160-5p, hsa-miR-7161-3p, hsa-miR-7162-3p, hsa-miR-7162-5p, hsa-miR-744-3p, hsa-miR-744-5p, hsa-miR-7515, hsa-miR-758-5p, hsa-miR-759, hsa-miR-761, hsa-miR-762, hsa-miR-765, hsa-miR-766-3p, hsa-miR-767-5p, hsa-miR-769-3p, hsa-miR-769-5p, hsa-miR-7703, hsa-miR-7843-3p, hsa-miR-7845-5p, hsa-miR-7847-3p, hsa-miR-7850-5p, hsa-miR-7851-3p, hsa-miR-7852-3p,
hsa-miR-7853-5p, hsa-miR-7854-3p, hsa-miR-7855-5p, hsa-miR-7976, hsa-miR-7977, hsa-miR-8055, hsa-miR-8057, hsa-miR-8058, hsa-miR-8060, hsa-miR-8063, hsa-miR-8064, hsa-miR-8066, hsa-miR-8068, hsa-miR-8077, hsa-miR-8081, hsa-miR-8082, hsa-miR-8083, hsa-miR-8084, hsa-miR-8085, hsa-miR-8089, hsa-miR-8485, hsa-miR-873-5p, hsa-miR-874-3p, hsa-miR-875-3p, hsa-miR-875-5p,
hsa-miR-876-5p, hsa-miR-877-3p, hsa-miR-885-3p, hsa-miR-887-3p, hsa-miR-887-5p, hsa-miR-889-3p, hsa-miR-890, hsa-miR-891a-3p, hsa-miR-892a, hsa-miR-892c-3p, hsa-miR-892c-5p, hsa-miR-9-5p, hsa-miR-920, hsa-miR-922, hsa-miR-92a-1-5p, hsa-miR-92a-2-5p, hsa-miR-92a-3p, hsa-miR-92b-3p, hsa-miR-92b-5p, hsa-miR-93-5p, hsa-miR-938, hsa-miR-939-3p, hsa-miR-939-5p, hsa-miR-940, hsa-miR-942-5p,
hsa-miR-944, hsa-miR-9500, hsa-miR-96-3p, hsa-miR-98-5p, hsa-miR-99a-3p
